GO term: calcium-dependent protein binding
Species: Arabidopsis thaliana
Database: Gene Ontology annotations
Description: Binding to a protein or protein complex in the presence of calcium.
Identifier: GO:0048306
Parent terms: is a protein binding
Aspect: molecular function
Evidence codes: IBA biological aspect of ancestor

Genes annotated directly (1):
- AT1G64850 (Calcium-binding EF hand family protein): enables, IBA
